GO term: phosphatidylcholine metabolic process
Species: Nakaseomyces glabratus CBS 138
Database: Gene Ontology annotations
Description: The chemical reactions and pathways involving phosphatidylcholines, any of a class of glycerophospholipids in which the phosphatidyl group is esterified to the hydroxyl group of choline. They are important constituents of cell membranes.
Identifier: GO:0046470
Synonyms: phosphatidylcholine metabolism
Parent terms: is a glycerophospholipid metabolic process
Child terms with annotated genes: phosphatidylcholine biosynthetic process (1)
Aspect: biological process
Evidence codes: IEA electronic annotation

Genes annotated directly (1):
- CAGL0L11154g: acts upstream of or within, IEA

Further genes annotated to more specific terms (1):
CAGL0B04015g
